GO term: centriole
Species: Homo sapiens
Database: Gene Ontology annotations
Description: A cellular organelle, found close to the nucleus in many eukaryotic cells, consisting of a small cylinder with microtubular walls, 300-500 nm long and 150-250 nm in diameter. It contains nine short, parallel, peripheral microtubular fibrils, each fibril consisting of one complete microtubule fused to two incomplete microtubules. Cells usually have two centrioles, lying at right angles to each other. At division, each pair of centrioles generates another pair and the twin pairs form the pole of the mitotic spindle.
Identifier: GO:0005814
Parent terms: is a intracellular membraneless organelle; part of microtubule organizing center
Aspect: cellular component
Evidence codes: IBA biological aspect of ancestor; IDA direct assay; IEA electronic annotation; ISS sequence or structural similarity; TAS traceable author statement

Genes annotated directly (113):
- CEP192 (centrosomal protein 192): is active in, IBA | located in, IDA PMID:32060285; IEA
- CEP350 (centrosomal protein 350): is active in, IDA PMID:36756949 | located in, IDA PMID:28625565; IEA
- CCDC92 (coiled-coil domain containing 92): is active in, IBA | located in, IDA PMID:22863007; IEA
- RAB34 (RAB34, member RAS oncogene family): located in, IDA PMID:37384395; IEA
- CCDC120 (coiled-coil domain containing 120): located in, IDA PMID:28422092; IEA
- CEP89 (centrosomal protein 89): is active in, IBA | located in, IDA PMID:23348840; IEA
- CCP110 (centriolar coiled-coil protein 110): is active in, IBA | located in, IDA PMID:17681131; IDA PMID:20596027; IDA PMID:30375385; IEA
- DCTN1 (dynactin subunit 1): located in, IDA PMID:23213374; IDA PMID:23386061; IDA PMID:25774020; IEA
- CFAP20 (cilia and flagella associated protein 20): located in, IDA PMID:20118210; IEA
- PPP1R35 (protein phosphatase 1 regulatory subunit 35): is active in, IBA | located in, IDA PMID:30168418; IDA PMID:30230954; IEA
- MICALL1 (MICAL like 1): located in, IDA PMID:31615969; IEA
- CEP290 (centrosomal protein 290): located in, IDA PMID:27623382; IEA
- CCDC57 (coiled-coil domain containing 57): is active in, IBA | located in, IDA PMID:32402286; IEA
- KIF24 (kinesin family member 24): located in, IDA PMID:21620453; IDA PMID:30375385; IEA
- DNM2 (dynamin 2): located in, IDA PMID:15048127; IEA
- OFD1 (OFD1 centriole and centriolar satellite protein): located in, IDA PMID:20230748; IEA
- SCLT1 (sodium channel and clathrin linker 1): is active in, IBA | located in, IDA PMID:23348840; IEA
- CEP43 (centrosomal protein 43): located in, IDA PMID:32946374; IEA | part of, IDA PMID:23554904
- BBS4 (Bardet-Biedl syndrome 4): located in, IDA PMID:15107855
- FBF1 (Fas binding factor 1): is active in, IBA | located in, IDA PMID:23348840; IEA
- RTTN (rotatin): is active in, IBA | located in, IDA PMID:30168418
- KIF2A (kinesin family member 2A): located in, IDA PMID:23213374
- CEP164 (centrosomal protein 164): is active in, IBA | located in, IDA PMID:23348840; IDA PMID:23530209; IDA PMID:24421332; IDA PMID:26337392; 2 more
- TSKS (testis specific serine kinase substrate): is active in, IBA | located in, IDA PMID:18495105; IEA
- CEP162 (centrosomal protein 162): is active in, IBA | located in, IDA PMID:23644468; IEA
- CEP19 (centrosomal protein 19): is active in, IBA | located in, IDA PMID:21399614; IDA PMID:28428259; IDA PMID:28625565; IDA PMID:28659385; 1 more
- CEP135 (centrosomal protein 135): is active in, IBA | located in, IDA PMID:17681131; IDA PMID:32060285; IDA PMID:32946374; IEA
- SASS6 (SAS-6 centriolar assembly protein): is active in, IBA | located in, IDA PMID:17681131; IDA PMID:22020124; IDA PMID:22349705; IDA PMID:24421332; 1 more
- SAXO6 (stabilizer of axonemal microtubules 6): is active in, IBA | located in, IDA PMID:26337392; IEA
- CEP170 (centrosomal protein 170): is active in, IBA | located in, IDA PMID:23213374; IDA PMID:23386061; IDA PMID:24421332; IDA PMID:27623382; 1 more
- SIRT2 (sirtuin 2): located in, IDA PMID:17726514; IEA
- CEP152 (centrosomal protein 152): located in, IDA PMID:22020124; IDA PMID:26337392; IDA PMID:32060285; IEA
- CEP104 (centrosomal protein 104): located in, IDA PMID:21399614; IEA
- TOPORS (TOP1 binding arginine/serine rich protein, E3 ubiquitin ligase): located in, IDA (existence overlaps mitotic G1 phase; existence overlaps mitotic S phase; existence overlaps mitotic G2 phase) PMID:21159800 | part of, IDA PMID:26872363
- PLK4 (polo like kinase 4): located in, IDA PMID:16244668; IDA PMID:17681131; IDA PMID:22020124; IDA PMID:27796307; 1 more
- BCCIP (BRCA2 and CDKN1A interacting protein): located in, IDA PMID:28394342; IEA
- WDR90 (WD repeat domain 90): is active in, IBA | located in, IDA PMID:28781053; IDA PMID:32946374; IEA
- NIN (ninein): is active in, IBA | located in, IDA PMID:23213374; IDA PMID:23386061; IEA
- HSPA1B (heat shock protein family A (Hsp70) member 1B): located in, IDA; IDA (part of neuron) PMID:24061851; IEA
- CAPG (capping actin protein, gelsolin like): located in, IDA (existence overlaps mitotic interphase; existence overlaps mitotic cytokinetic process) PMID:19166812
- KIF3A (kinesin family member 3A): located in, IDA PMID:23386061; IEA
- CCDC78 (coiled-coil domain containing 78): located in, IDA PMID:24075808; IEA
- CEP41 (centrosomal protein 41): located in, IDA PMID:22246503; IEA
- TTBK2 (tau tubulin kinase 2): located in, IDA PMID:23141541; IEA
- CNTROB (centrobin, centriole duplication and spindle assembly protein): is active in, IBA | located in, IDA; IDA PMID:16275750; IDA PMID:27185865; IEA
- CCHCR1 (coiled-coil alpha-helical rod protein 1): is active in, IBA | located in, IDA PMID:23644468
- TSGA10 (testis specific 10): located in, IDA; IEA
- CCDC102B (coiled-coil domain containing 102B): located in, IDA PMID:30404835; IEA
- CCDC146 (coiled-coil domain containing 146): located in, IDA PMID:25074808; IDA PMID:38441556; IEA
- CEP97 (centrosomal protein 97): is active in, IBA | located in, IDA PMID:30375385; IEA
- CCDC15 (coiled-coil domain containing 15): located in, IDA PMID:37934472; IEA
- ARMC9 (armadillo repeat containing 9): is active in, IBA | located in, IDA PMID:28625504; IEA
- POC5 (POC5 centriolar protein): located in, IDA PMID:32110738; IDA PMID:32946374; IDA PMID:37934472; IEA
- GLE1 (GLE1 RNA export mediator): part of, IDA PMID:28035044
- CEP83 (centrosomal protein 83): is active in, IBA | located in, IDA PMID:23348840; IDA PMID:23530209; IEA
- STARD9 (StAR related lipid transfer domain containing 9): is active in, IBA | located in, IDA PMID:22153075; IEA
- DZIP1L (DAZ interacting zinc finger protein 1 like): colocalizes with, IDA PMID:19852954 | located in, IDA PMID:28530676; IEA
- FAM161A (FAM161 centrosomal protein A): located in, IDA PMID:32110738; IDA PMID:37934472; IEA
- CNTLN (centlein): is active in, IBA | located in, IDA PMID:24554434; IEA
- CEP63 (centrosomal protein 63): is active in, IBA | located in, ISS; IEA
- CEP250 (centrosomal protein 250): colocalizes with, IDA PMID:11076968 | is active in, IBA | located in, IDA PMID:18851962; IDA PMID:24421332; IDA PMID:26337392; IDA PMID:27623382; 2 more
- AGBL2 (AGBL carboxypeptidase 2): is active in, IBA | located in, IDA; IDA PMID:23085998; IEA
- CCNF (cyclin F): located in, IDA PMID:20596027; IEA
- SFI1 (SFI1 centrin binding protein): located in, IDA PMID:37934472; IEA
- TOP2A (DNA topoisomerase II alpha): colocalizes with, IDA PMID:9049244
- CCDC88A (coiled-coil and HOOK domain protein 88A): located in, IDA PMID:27623382; IEA
- HSPA1A (heat shock protein family A (Hsp70) member 1A): located in, IDA; IDA (part of neuron) PMID:24061851; IEA
- POC1A (POC1 centriolar protein A): is active in, IBA | located in, IDA; IDA PMID:20008567; IDA PMID:23015594; IEA
- BIRC5 (baculoviral IAP repeat containing 5): located in, IDA PMID:9859993
- ODF2 (outer dense fiber of sperm tails 2): located in, IDA PMID:17646400; IDA PMID:24421332; IEA
- HSPA6 (heat shock protein family A (Hsp70) member 6): located in, IDA (part of neuron) PMID:24061851; IEA
- CROCC (ciliary rootlet coiled-coil, rootletin): is active in, IBA | located in, IDA PMID:24421332; ISS; IEA
- CEP78 (centrosomal protein 78): is active in, IDA PMID:34259627 | located in, IEA
- TUBD1 (tubulin delta 1): located in, TAS PMID:10620804; IEA
- RAN (RAN, member RAS oncogene family): located in, IDA PMID:19166812
- SAXO1 (stabilizer of axonemal microtubules 1): is active in, IBA | located in, IDA; IDA PMID:25673876; IEA
- TUBGCP3 (tubulin gamma complex component 3): located in, IDA PMID:9566969
- C2CD3 (C2 domain containing 3 centriole elongation regulator): is active in, IBA | located in, IDA PMID:23769972; IEA
- IFT88 (intraflagellar transport 88): is active in, IBA | located in, IDA PMID:27623382; ISS; IEA
- PCNT (pericentrin): located in, IDA PMID:24421332
- CCDC68 (coiled-coil domain containing 68): is active in, IBA | located in, IDA PMID:28422092; IEA
- CPLANE2 (ciliogenesis and planar polarity effector complex subunit 2): is active in, IBA | located in, IDA PMID:29038301; IEA
- ALMS1 (ALMS1 centrosome and basal body associated protein): colocalizes with, IDA PMID:20844083 | is active in, IBA | located in, IDA
- PLK2 (polo like kinase 2): is active in, IBA | located in, IDA PMID:19001868; IEA
- CPAP (centrosome assembly and centriole elongation protein): is active in, IBA | located in, IDA PMID:17681131; IDA PMID:20531387; IDA PMID:22020124; IEA
- POC1B (POC1 centriolar protein B): is active in, IBA | located in, IDA; IDA PMID:20008567; IDA PMID:23015594; IDA PMID:32060285; 4 more
- CETN2 (centrin 2): is active in, IBA | located in, IDA; IDA PMID:12176356; IDA PMID:22349705; IDA PMID:23591820; 4 more
- PLA2G3 (phospholipase A2 group III): located in, IDA PMID:20393563; IEA
- CCSAP (centriole, cilia and spindle associated protein): is active in, IBA | located in, IDA PMID:22493317; IEA
- SSNA1 (SS nuclear autoantigen 1): located in, IDA PMID:25390646; IEA
- ENKD1 (enkurin domain containing 1): located in, IDA PMID:35301795; IEA
- CEP112 (centrosomal protein 112): is active in, IEA | located in, IEA
- AGBL4 (AGBL carboxypeptidase 4): located in, IDA PMID:23085998; IEA
- MAPK15 (mitogen-activated protein kinase 15): located in, IDA PMID:29021280; IEA
- CETN3 (centrin 3): located in, IDA PMID:23591820; IDA PMID:26337392; TAS PMID:9256449; IEA
- CEP44 (centrosomal protein 44): located in, IDA PMID:32060285; IEA
- HTT (huntingtin): located in, IDA (part of retinal pigment epithelial cell) PMID:21985783
- CEP131 (centrosomal protein 131): located in, IDA; IEA
- STIL (STIL centriolar assembly protein): located in, IDA PMID:22020124; IDA PMID:22349705; IDA PMID:25385835; IEA
- CEP295 (centrosomal protein 295): is active in, IBA | located in, IDA PMID:25131205; IDA PMID:27185865; IDA PMID:32060285; IEA
- CEP85 (centrosomal protein 85): located in, IDA PMID:29712910; IDA PMID:32107292; IEA
- CEP120 (centrosomal protein 120): located in, IDA; ISS; IEA
- DZIP1 (DAZ interacting zinc finger protein 1): colocalizes with, IDA PMID:19852954 | located in, IEA
- RABL2B (RAB, member of RAS oncogene family like 2B): located in, IDA PMID:28428259; IDA PMID:28625565; IEA
- MPHOSPH9 (M-phase phosphoprotein 9): is active in, IBA | located in, IDA PMID:23644468; IDA PMID:30375385; IEA
- CBY1 (chibby 1, beta catenin antagonist): located in, IDA PMID:22911743; IEA
- SDCCAG8 (SHH signaling and ciliogenesis regulator SDCCAG8): is active in, IBA | located in, IDA PMID:20835237; IEA
- CETN1 (centrin 1): is active in, IBA | located in, IDA; IDA PMID:18331714; IDA PMID:24421332; IEA
- CEP128 (centrosomal protein 128): is active in, IBA | located in, IDA PMID:21399614; IEA
- SPICE1 (spindle and centriole associated protein 1): is active in, IBA | located in, IDA PMID:20736305; IEA
- CIBAR1 (CBY1 interacting BAR domain containing 1): located in, IDA PMID:27528616; IEA
- CEP76 (centrosomal protein 76): is active in, IBA | located in, IDA; IDA PMID:19460342; IEA
- LRRC45 (leucine rich repeat containing 45): located in, IDA PMID:30131441; IEA

Genes annotated directly: located in, ISS; IEA (8):
DYNC2I2 AKNA TEDC1 AHI1 ODAD3 MAGI2 TEDC2 ATXN10

Genes annotated directly: located in, IEA (38):
AURKA, CEP20, CEP55, CFAP53, CIBAR2, FTCD, HAP1, HERC2, IFT140, IFT20, IFT43, IFT81, INTU, IQCB1, KIAA0753, LRRCC1, MKS1, NEURL4, NPHP4, NUBP1, NUBP2, ODF2L, PARP3, PCM1, PLK1,
RAB11A, RAB8A, RILPL1, ROCK1, RP2, SMO, TSSK2, TUBG1, WASH2P, WASH3P, WASHC1, WDR62, WRAP73

Genes annotated directly: is active in, IBA (6):
AGBL3 C10orf90 CEP295NL CROCC2 FBXW8 SAXO2

Genes annotated directly: located in, IDA (4):
- CFAP221 (cilia and flagella associated protein 221)
- DNAH9 (dynein axonemal heavy chain 9)
- EYS (EGF-like photoreceptor maintenance factor)
- TEKT2 (tektin 2)

Genes annotated directly: is active in, IBA | located in, IEA (4):
HYLS1, IFT52, KIAA0586, NEDD1
